Gene set: melkersson-rosenthal syndrome
Species: Homo sapiens
Database: Harmonizome dataset DISEASES Text-mining Gene-Disease Association Evidence Scores
Description: OMIM mapping confirmed by DO. [SN]. (Human Disease Ontology, DOID_1761)
Set type: disease
Association: gene-disease associations from automated text-mining of biomedical literature
Measurement: association by text-mining

Genes (11):
- UNC93B1 (unc-93B1 regulator of TLR signaling)
- PTPRN2 (protein tyrosine phosphatase receptor type N2)
- LALBA (lactalbumin alpha)
- NR1I2 (nuclear receptor subfamily 1 group I member 2)
- ACE (angiotensin I converting enzyme)
- SERPING1 (serpin family G member 1)
- CD4 (CD4 molecule)
- TNFRSF1B (TNF receptor superfamily member 1B)
- LYZ (lysozyme)
- MMP2 (matrix metallopeptidase 2)
- ALB (albumin)
